Gene set: abnormal phrenic nerve innervation pattern
Species: Mus musculus (genes given as human orthologs)
Database: Harmonizome dataset MPO Gene-Phenotype Associations
Description: any changes in the placement, morphology or number of phrenic nerve fibers providing motor supply to the diaphragm as well as sensory fibers to the central tendon, or in the thorax, phrenic nerve sensory fibers to the mediastinal pleura and pericardium (Mammalian Phenotype Ontology, MP_0012054)
Link: http://www.informatics.jax.org/searches/Phat.cgi?id=MP:0012054
Set type: phenotype
Association: gene-phenotype associations from phenotyping studies of knockout mice
Measurement: association by various assays depending on phenotype

Genes (7):
- CLIP3 (CAP-Gly domain containing linker protein 3)
- ECEL1 (endothelin converting enzyme like 1)
- LMNB1 (lamin B1)
- UNC5C (unc-5 netrin receptor C)
- ERBB2 (erb-b2 receptor tyrosine kinase 2)
- CHRNG (cholinergic receptor nicotinic gamma subunit)
- CLP1 (cleavage factor polyribonucleotide kinase subunit 1)
